microRNA: hsa-miR-3619-3p
Species: Homo sapiens
Database: DIANA-TarBase v9

Targets supported by HITS-CLIP (44):
CTAGE15 PABPC1 PAN3 SYNE1 KLHL5 DENND4A DYNC1I1 BBS1 MTRF1L HPS3 RAP1GDS1 TM9SF2 SRPK2 SLC25A3 RPL37A NXF1 NCBP2 CORO2B EVL CASR VPS54 PPFIA1 SPPL2C PTPN23 LARS1
SLC1A5 LOXL4 KCNB2 NARS1 EHMT1 HUS1 VAT1 ACSL1 CKAP5 ESYT2 CTAGE6 BAZ1B ENSG00000256349 RAP1A PCF11 PINK1 PHF3 TRRAP CALM1
